Gene set: MRPL38
Species: Homo sapiens
Database: Harmonizome dataset Pathway Commons Protein-Protein Interactions
Description: mitochondrial ribosomal protein L38. Mammalian mitochondrial ribosomal proteins are encoded by nuclear genes and help in protein synthesis within the mitochondrion. Mitochondrial ribosomes (mitoribosomes) consist of a small 28S subunit and a large 39S subunit. They have an estimated 75% protein to rRNA composition compared to prokaryotic ribosomes, where this ratio is reversed. Another difference between mammalian mitoribosomes and prokaryotic ribosomes is that the latter contain a 5S rRNA. Among different species, the proteins comprising the mitoribosome differ greatly in sequence, and sometimes in biochemical properties, which prevents easy recognition by sequence homology. This gene encodes a 39S subunit protein. [provided by RefSeq, Jul 2008] (NCBI Entrez Gene Database, 64978)
Link: http://www.ncbi.nlm.nih.gov/gene/64978
Set type: interacting protein
Association: protein-protein associations from low-throughput or high-throughput protein-protein interaction data
Measurement: association by data aggregation

Genes (203):
ABHD10 ACACB ANXA1 APC2 APLF ASPH BLOC1S5 C1QBP CDC37 CDC45 CEP78 CHCHD2 CHCHD2P9 CHEK1 CLPB CLPX CNOT1 COX11 CPM CRNN CSNK2A1 CTNND1 DAP3 DBT DDX17
DDX5 DIP2B ECH1 ELAVL1 EMD EMILIN3 ENO1 ENPP1 EPDR1 EPPK1 ERAL1 ERG28 FBL FLOT1 FUBP1 GIGYF1 GLG1 GPC4 GTF3C1 GTF3C3 H1-3 H3C2 HACD3 HADHA HADHB
HAUS2 HLA-H HNRNPA0 HNRNPA2B1 HNRNPC HNRNPCL1 HNRNPH2 HNRNPL HNRNPR HNRNPU HNRNPUL1 HSPA8 HSPA9 HSPB3 HSPD1 IGF2BP1 IGF2BP3 ILF2 ILF3 INA KEAP1 KRT4 KRT73 LAGE3 LLGL1
LONP1 LRPPRC MARK2 MBL2 MICU1 MICU2 MOGS MOV10 MPV17 MRPL1 MRPL11 MRPL12 MRPL13 MRPL14 MRPL15 MRPL16 MRPL18 MRPL19 MRPL2 MRPL20 MRPL21 MRPL22 MRPL23 MRPL27 MRPL3
MRPL32 MRPL37 MRPL39 MRPL4 MRPL40 MRPL43 MRPL44 MRPL45 MRPL46 MRPL48 MRPL49 MRPL50 MRPL51 MRPL52 MRPL53 MRPL9 MRPS10 MRPS14 MRPS2 MRPS22 MRPS23 MRPS25 MRPS26 MRPS27 MRPS28
MRPS30 MRPS31 MRPS34 MRPS5 MRPS7 MRPS9 NBR1 NCBP2 NDUFA5 NDUFS2 NEFM NIPSNAP1 NIPSNAP2 NONO NPM1 NSUN4 OGDH OSBPL8 PABPC1 PABPC3 PARS2 PHB1 PHB2 PLEC PLOD1
PRIM1 PRKCI PRMT6 PTCD3 RAD54L2 RALY RALYL RIBC2 RPS11 RPS23 RPS24 RPS29 RPS4X RPS7 RPS8 RPS9 SARS2 SAV1 SERPINH1 SQSTM1 SRP14 SRRM2 STK3 STK4 SUCLG1
SUCLG2 SYNCRIP TCEAL2 TFAM TFB2M TMEM160 TMEM177 TMLHE TMX1 TP53 TRAP1 TRMT61B TSFM TSR1 TUFM TWNK UBC UBD UBE2H VIM YBX1 YME1L1 YWHAB YWHAE YWHAG
YWHAH YWHAZ ZFP36
